Organism: Homo sapiens
Source: Harmonizome dataset TargetScan Predicted Conserved microRNA Targets
Set type: microRNA
Association: target gene-microRNA associations predicted using conserved miRNA seed sequences
Measurement: association by computational motif search

Genes (1213):
JPT1 BTG3 ADGRD1 PTHLH RNF128 DORIP1 FJX1 REST DDHD1 PKD2 ZNFX1 SEMA7A PPP1R3B CTDSPL PGM2L1 UEVLD SSH2 CENPQ EZH1 PBX3 ATG16L1 CEP97 TGFBR2 NAGK TAOK3
CCL1 STRIP2 ANKRD29 SLC46A3 ZFYVE9 FGD4 GPR6 AHNAK ISM2 IRF9 RAB11FIP5 RSRP1 TRIP11 UNC80 LAMA3 HSPA8 ANO6 RGMA DUSP2 SEMA4B PLEKHA3 PTPDC1 TRAPPC14 NKIRAS1 EPHA4
ARL1 MKNK2 FBXO48 ZNF148 PFKP SLAIN2 URI1 FZD3 CHRM2 PURB PTPN4 MAP3K5 MASTL DERL2 VSX1 KIF23 SGTB CRY2 HAUS8 ARHGEF10 DENND5B PTGR3 LYST TRIM36 EMSY
MIMS1 FRMD6 E2F5 ZBTB18 PRRG1 XRN1 RASD1 DDIAS RGMB NIN FAM13C RSRC2 EFCAB14 NPLOC4 COX7A2L ANKRD52 RASL11B FAM219B TNFRSF21 HBP1 FYCO1 ARHGAP26 FBXL5 ABHD5 ATL3
MFN2 BAMBI EGLN1 SLC25A27 MAP3K2 BTBD10 ZFAND4 ZFYVE26 CMTR2 CD69 RPS6KA5 HECTD2 DOCK4 TCF7L1 PPP3R1 TP73 ENPP5 TAOK2 ZNF597 CDC37L1 SACS ZNF25 CAPRIN2 HSPA6 TRIM37
CEP120 CTSA TNKS2 ITGB8 SLC22A23 FIBIN TMEM64 TRAPPC10 SLITRK2 USP31 ANKRD9 FAM117B MED12L PLS1 APCDD1 ST8SIA2 LHX6 FNDC3A MINK1 RASSF2 KMT2A USP28 FGD5 STK17B RRAGD
CCNG2 GUCY1A1 PRR15 C2CD2 TRIP10 NUP35 MCL1 ZNF652 TRIM3 SOS1 PDCD1LG2 RBM24 RRM2 AP2B1 DRD1 OSM VANGL1 RUFY2 TMX3 EGLN3 GNB5 CALD1 KAT2B NABP1 ETV1
ATP1A2 DPYSL2 STC1 CROT SLC16A6 MARCHF8 TTC39C SIK1 HLF TIMM17A WDR37 TRIM66 OXR1 SORL1 FBXO21 L3MBTL3 USP3 SSX2IP CEP128 PEX5L NRIP3 ZFPM2 POLR3G JAK1 SMAD7
EREG PHC3 PTPN3 TWF1 BNIP3L TOPORS RHOC SSH1 ITPRIPL2 NCEH1 COQ2 TRPV6 NR2C1 SNX8 DSG4 RAP2C GPR137C SH2D5 NIBAN1 LIMA1 BAHD1 CD274 SMOC2 PAK5 ITFG1
MEX3D ARID4A EXPH5 SAMD12 ARHGAP12 BMPR2 ZBTB21 F3 ST6GALNAC3 HPS5 ZC3H7B OSR1 NTN4 ANKRD50 TMEM131L ATAD2 MKRN1 RAB22A SYNE1 PKD1 HS3ST5 F2R RAPGEF4 UBC SYTL4
ZFYVE16 CDC23 VASH2 VLDLR ERC1 ELK3 BRMS1L KMT2B LRRC55 WFS1 ATXN7L1 USP24 ZBTB9 SLC33A1 PKNOX1 MBD2 PRR16 CNOT7 C2orf69 SLC2A4 RBL1 GMCL1 DLGAP1 HOXB13 P2RX4
FCHO2 DNAJC16 TBC1D15 HEG1 BCL6B ZNF2 RSBN1 DYNC1LI2 EIF5A2 PIP4K2A AMER2 SLITRK3 MYCN NCKAP5 TET1 ABCA1 RETREG2 SINHCAF KLHL28 ZBTB33 CRIPT UBE2W CRCT1 SLC16A9 TMEM100
RAB10 TSG101 PPARA SERP1 BNIP2 HABP4 GOSR1 TANC1 ZNF280B UNK ARHGAP1 ARID4B GNPDA2 SASH1 SRGAP1 AFG1L PAFAH2 ST6GALNAC6 OTUD1 AEN TAGAP EGR2 DAB2 ADAM9 MAT2B
GAB1 KPNA3 KPNA2 NPAS2 KLHL22 IQSEC2 CENPO NR4A2 INTS6 FNDC3B U2SURP CANT1 B3GALT2 ORAI1 CNN1 CDC40 OSBPL5 ZNF800 CASP2 POPDC1 PLAGL2 GOLGA1 ANKIB1 STYX CSGALNACT1
UBE2Q2 UBE2J1 IGSF10 EPHA5 SRSF12 CDCA7 FRZB ZNF367 FBXO39 PDGFRA ZXDA GABPB1 ZNF532 NPAS3 SAR1B HMBOX1 SUCO KIAA1191 ZNF236 MIDN KCNJ8 ZDHHC9 ZDHHC8 ASF1A ARHGEF3
MAPRE3 CFL2 KLF11 DMTF1 CXCL14 OPCML ZNF512B PAPOLA BCL11B GRAMD1A FAM13A PPP1R21 ARHGAP42 ENTPD4 SLC29A2 PBK ULK1 NPAT KIAA0513 ANKRD13C PTGDR WDFY3 DDX5 IPO7 NEURL1B
LAMP5 DNAJB6 KLHL20 MOSMO CORO2B MMP24 TUSC2 CXCL8 NR2C2 LRCH1 NCOR1 UCP3 TIAM1 SQSTM1 CASP7 IRAK4 SNX9 NANOS1 MAPRE1 RELL1 ARAP2 FOXL2 SMOC1 MSMO1 TLCD3A
TPRG1L LRRC20 NRP2 FOXJ2 TBC1D10C LAPTM4A TXNIP LDLR TMCC1 ACBD5 CYBB ZNF217 GALNT10 ORMDL3 NR4A3 PGBD5 HAS2 SIKE1 QKI NBEA SOX4 HECA KLF10 ST3GAL1 BHLHE41
PAPOLB PLEKHA8 DIP2A SLC17A7 NBL1 THRA NCOA3 MICOS10-NBL1 EFCAB5 SLC40A1 CHAF1A FAT4 NRSN1 CCDC71L STK38 MYO1D PIKFYVE ZSCAN20 ISM1 DEDD TMEM25 ATG2B PGP FRMD4B PPP2R2A
CC2D1A CPEB3 TMEM168 FOXF1 GNS CAMTA1 ZFTA SAMTOR PSD RORC NEDD4L IQSEC1 GIT2 FGF5 RAPH1 RNF6 QTMAN TACC1 KIAA1671 COL4A1 MECP2 CAPN15 SOCS7 RBMS2 SRPK2
UXS1 C9orf40 LHX8 SCD5 ZC3H12C TGFB1I1 EEA1 ZHX2 KIF26B SNX16 STK33 LPGAT1 MTURN MFAP3L ARHGEF18 SLC39A6 NOL4 LMO3 JRKL PLEKHG1 PPP1R15B PTEN GIGYF1 BICD2 PHTF2
SLC41A1 TRIM8 RBM20 SALL1 SMAD6 RPA2 FBXO31 TAFA1 CAMK2N2 MAP3K9 TMEM167A TP53INP1 ARHGEF28 TSHZ3 CHD5 TMEM123 USP53 HIF1A ZDHHC1 SNX21 ERI1 ZFP3 METAP1 UBXN2A EPB41L5
TMUB2 PPP6C SYAP1 KLF3 TBC1D17 STK11 ERICH3 RND3 MAP3K1 GLIS3 ELK4 DCUN1D3 FAM3C RACGAP1 TXLNA CCNT2 SOCS6 PRR14L MRTFB STAT3 VPS13C CSNK1G1 NHSL3 PFN2 SCN1A
TMEM50B TIMP2 MMP2 LRIG1 MYNN PPP6R2 CIT EIF4G2 KMT2C RAB12 TMEM245 COL4A3 MYT1L MICAL3 FBXW11 BTBD7 ZBTB7A PAM SLC4A4 INO80 RASL12 PAFAH1B2 SS18L1 DPYSL5 RPS6KA1
PLSCR4 ARHGEF11 WASF3 ZBTB44 SPOPL CCSER2 ARHGEF7 FOXQ1 ELAVL2 RUNDC1 TBL1X MORF4L1 YTHDF3 TSPAN9 DUSP8 UNKL SRCIN1 MAPK1 FASTK SLC11A1 ARL4A LYSMD3 AKTIP CEP170 LIMK1
REEP3 SOBP RBM15B FAM199X UBASH3A TMEM127 FOXJ3 TNFAIP1 TNFSF11 ERBB3 CLIP4 ELOA TBC1D9 USP6 CNOT12 MAP3K12 SMAD5 PITPNA RASGEF1A PIP4K2C ATXN1L USP37 SUMF1 CEP57 AGFG2
TRIM44 HYCC2 PDE3B CRIM1 FAM131B ATG14 GABBR2 FOXA1 AJUBA TNRC6B ZBTB6 NTRK3 LRP1B NHLRC3 FURIN KIF5A RBL2 NDEL1 DENND10 CDH24 MAP7 PTPN21 SLC45A4 MAPK9 KCNMA1
ZNF362 NEK9 CMPK1 FAM117A DNAJB9 ARL4C RNF38 CHD9 RNF2 CDKN1A POLQ MCC RPS6KA6 SEMA5A LDLRAP1 E2F1 PTPRD TLE4 TVP23B BBX AHRR LDLRAD3 RIMKLA FAT2 FXR1
ZFP91 TMBIM6 DCAF8 UBE3C NEUROG1 ADRA1B SLC49A4 MAP3K8 FGF4 GID4 CRK ANKRD12 ZBTB4 TRPS1 ZBTB14 RABEP1 JAZF1 MCM3 KRT81 BNC2 RAPGEF2 LRP4 PKIA POU6F1 RIMS2
USP32 RAPGEFL1 PKN2 RGL1 GBF1 SCN2A DPF3 NKX3-2 ITGA4 GABBR1 RAB5B RETREG3 GCC2 RPS6KA2 ZSCAN25 TNRC6C SEPTIN2 RNF13 GGCX MPDZ FRMD4A EIF4H RAPGEF5 EPHA7 DMRTA2
CYBRD1 ABCG4 HP1BP3 TOLLIP S1PR1 PHLPP2 RB1CC1 TBX3 ANKFY1 CHIC1 LRP8 BECN1 ZNF704 OCRL FBXL3 SLC24A2 UPF3A GPD2 MED17 LASP1 MIER2 MTMR2 PLCB1 MARS1 SRGAP3
SPART DYNLT5 XRRA1 SHOC2 APP RORA BICRAL SFXN5 CUL3 B4GALT6 YPEL4 KLHL12 TAPT1 CSRNP3 KIF3B UBFD1 DNAJC27 M6PR IKZF4 NEUROG2 ZBTB41 PANX2 TVP23C CRAMP1 PANK3
UBQLN4 MYF5 ICMT FNBP1L SLC39A9 SIRT7 IRF1 NAA30 HMGB3 APBB2 SIPA1L3 ACTR1A WDFY2 TET2 EPHB4 SFMBT1 ZBTB43 RAD23B WEE1 CAPRIN1 CCND2 TRIOBP OTUD3 ZNF70 FZD7
ZNF697 DCBLD2 YOD1 CX3CL1 ZNF202 ACSL4 TNS1 GPR137B TGOLN2 MTMR3 SCAMP2 IL25 ILDR1 SPRED1 HOOK3 RBSN SLC7A2 PPP6R3 TET3 PFKFB3 SMURF1 FGD1 FMNL3 SCAMP5 DPP3
MAP3K11 PTBP1 WAC UBASH3B RHO PLA2G6 CYP26B1 RB1 ACAP2 TBC1D8B TSC22D2 RYBP EHD3 RAB11FIP4 CNNM3 WIPF2 CNGB3 DAPK2 JCAD OGA CDC25A MAST3 VEGFA BMP2 CRTC3
PTGFRN MBD5 FBXO28 ATG7 MAP3K14 SOWAHC NHS STX6 SLC6A9 PCBP2 OSTM1 CLUH SULF1 GATAD2B ALDH1A3 CACUL1 TENM1 DENND6A CLOCK KDM2A PRDM12 MBTPS1 MARCHF6 NHLH1 ZNF385A
NBEAL1 TAL1 ATG2A PTP4A2 CREBRF SH3BP5 BCL2L11 CERS6 PLAG1 PXYLP1 PLXNA1 FAM168A C3orf38 FBXO41 PHF1 AGO1 FAF2 PARD6B AKT3 PLEKHO2 RLIM FAIM2 KLHL15 MAP3K3 AFF1
SLC30A3 CABLES1 COL19A1 NKX2-2 SH3PXD2A MGLL CITED4 ADIPOR2 SYNM GMNC LITAF AP3D1 ADAR RUNX3 RARB ITPKB LCOR CYLD ZFY DNM2 MTF1 SLC36A1 ITCH SPTY2D1 SYNRG
CREB5 TP53INP2 ACVR1B YES1 JOSD1 KLF12 STXBP5 PCDHAC2 PCDHAC1 PCDHA10 PCDHA11 PCDHA12 PCDHA13 FGF12 MSL1 ANKH PCDHA2 PCDHA3 PCDHA1 PCDHA6 PCDHA7 PCDHA4 PCDHA5 PCDHA8 PCDHA9
VASP SKI PREX1 NUFIP2 AKAP11 CELSR2 TCF4 EFNB2 PRDM10 PPP2CA ALX4 FBXO10 CAMTA2 GXYLT1 SESN2 VCL CIC RBMS1 PHF6 ERO1B UBE2QL1 DENND11 IPMK CCDC25 MYLIP
TBC1D20 FSTL4 AMPD3 DEF8 CREB1 CNOT6L IL17RD MTSS2 TENT5C PTPRO ZNF862 PCMTD1 EEIG1 FZD4 HMGA2 BCR ADAMTS5 PTPRJ GAREM1 SLC9A2 PRKACB TNRC6A PIK3R1 A1CF TPPP
TTC9 ARSJ SNTB2 EPB41 NAPEPLD RUBCN SV2B SLC24A4 PAFAH1B1 PRDM2 PDLIM5 CCND1 HS2ST1 YPEL2 SIRPA HAPSTR1 CMTM4 UBR5 ZBTB47 PPARGC1B DLC1 ZMYM2 CTDSPL2 YPEL1 SYT7
SAMD8 CCNJ IRF2BP2 SP8 USP54 MID1 NIBAN2 ZRANB1 PDK3 PHAF1 PSEN1 KDM6B FHIP2A POU2F1 EFNB1 GLDN BCL2L2 NAV2 FLT1 ENTREP2 USP13 ADAMTSL2 TNFAIP3 TAOK1 CADM2
PHIP NFAT5 UTP25 FEM1C HCN4 KCNJ10 ATOH8 IP6K1 MAPK1IP1L MAPK4 SCML2 SMAD4 RPS6KA4 USP46 SHANK2 TADA2B PPM1A DNAL1 ABL2 RPS6KA3 PPP2R3A PTGER3 WNK1 CYB561D1 MARK4
ANKRD33B ZBTB8A DIP2C PEAK1 PCYT1B GPC6 EGR3 PLEKHM1 ZNF618 DYRK1A GRHL2 SERTAD2 NACC2 LIF AEBP2 APPL1 MYCL IL6ST CDK6 ITPR2 MYO5B TRABD2B ABHD2 KCNK10 RASSF3
MARCHF1 RCOR1 WNK3 MXD1 LUZP1 C6orf120 RNF4 PLCXD3 SNRK SEMA4G NFIB SLC4A7 SLC5A3 E2F2 PRRG4 RUNX1 FRS2 ASH1L MBNL3 TANC2 GDA ATP2B2 LYPD6 UHMK1 ZIC1
TSHZ2 SLC30A7 AAK1 SLC1A2 NSD2 WWC2 MCF2L MLLT6 SLC25A36 VAV2 RAB8B SETD7 REPS2 DSTYK ST8SIA3 RAB11FIP1 XIAP IGF2BP1 SPRY4 FOXK2 DLGAP2 RAPGEF1 AFF2 NEUROD2 PRRX1
ATXN1 PPARD MKLN1 AFF4 USF3 PURA SCRT2 DOK6 PDPR MAP3K13 PGAP1 TMTC1 MIER3 THRB AFG2A AK4 AKAP13 HDAC4 CELF2 ATP11A WDR82 SLC48A1 TMEM135 XYLT1 TTPAL
C3orf70 E2F3 CCDC50 KPNA4 VAPA ARHGAP35 ZMAT3 FAT3 KIAA0232 GDF11 SENP5 INO80D SYNCRIP

Gene list: hsa-miR-519d
Link: http://www.targetscan.org/cgi-bin/targetscan/vert_70/targetscan.cgi?mirg=hsa-miR-519d
